Gene set: RKN
Species: Homo sapiens
Database: Enrichr library DepMap WG CRISPR Screens Broad CellLines 2019
Set type: genes whose CRISPR knockout reduces the fitness of a cancer cell line
Resource: https://depmap.org/

Genes (286):
ABCB10, ABCG1, ABHD17A, ABT1, ACD, ACOT12, ACTR5, ADAT3, ADSS2, AHCYL1, AMD1, ANKRD11, ANKS6, AP3B1, APC, ARID1A, ARMC6, ARPP19, ASCC3, ASF1B, ASPM, ATG2A, ATP1B3, BCAN, BET1,
BHLHE41, BOLA2, BPTF, BRAT1, BRD2, BRD8, BRIP1, BRPF1, C16orf86, C19orf25, C3orf38, CA5A, CA7, CAND1, CAPS, CBFB, CBLN1, CCDC144NL, CCS, CD2BP2, CDH5, CDK13, CENPL, CEP68, CERCAM,
CHLSN, CHTF18, CHTOP, CLK2, CMAS, CMIP, COA5, COP1, COQ7, COXFA4, CPAMD8, CRK, CTRB2, CTU1, CYB5R4, CYP4F11, DARS2, DAZAP1, DCAF6, DDX19B, DDX39A, DERL2, DET1, DNAJB6, DNAJC13,
DOCK6, DPH1, DPH2, DPH5, DPPA2, DPPA5, DPY30, EAF1, EAPP, EEF1AKMT2, EGLN2, EIF3J, EIF4EBP1, ELAVL1, ELMO2, ELOF1, ELOVL1, EP300, ESPN, ETV6, EXOC2, FBXW11, FCGR1BP, FDX1, FIS1,
FLCN, FLII, FOXC2, FSAF1, GABPB2, GCSH, GGT1, GLRX3, GOLGA6L6, GOLGA8R, GON4L, GPAT2, GPATCH3, GPHRA, GPI, GPR137C, GSTM4, H1-8, H2AC18, H2BC15, H2BC18, H2BC21, H3-3B, H3-5, H4C12,
HAPLN2, HERC2, HNRNPCL1, HS6ST1, HSPA8, IGSF3, ILK, INO80B, INTS12, IPO5, IRX3, ISYNA1, ITGAV, ITGB3, KCTD10, KDSR, KIF20A, KMT2D, KRAS, LAMTOR1, LCE1E, LCE3A, LCMT1, LCN10, LEO1,
LIMS1, LINC02875, LSM10, LST1, LYRM2, MACIR, MAEA, MAP1LC3B, MAPKAP1, METTL23, MEX3A, MGAT1, MINDY1, MINDY2, MMP17, MPHOSPH6, MT2A, MTRNR2L1, MYB, MYD88, NBPF15, NFATC2IP, NPIPA5, NPIPB5, NPIPB6,
NRBF2, NSMCE4A, OGFOD1, OPA1, OR4N2, OR7G2, OSBP, OST4, PABIR1, PAPOLA, PARN, PDS5A, PEF1, PGLS, PGPEP1, PIAS1, PIK3CD, PMM2, POLQ, PPIAL4D, PPME1, PPP1R15A, PPP6R3, PRAMEF5, PRDX1,
PRDX6, PRP4K, PRR22, PSENEN, PTPN1, PXN, RBM33, RBM4, RBX1, RELA, REXO2, RFC1, RFFL, RFWD3, RHOA, RMND5A, RNF123, RNF25, RNF31, RPIA, RPL35A, RPP25L, RRAGA, RRAGC, SAMD4A,
SEPHS1, SERF2, SGPP1, SLC25A37, SLC39A10, SLC39A6, SLC3A2, SLC4A5, SLX9, SMARCA4, SMARCC1, SMG8, SNRPB2, SP2, SRC, SRD5A3, STK11, STRN3, TAF1A, TBC1D28, TBL1XR1, TENT4B, TFPT, TMEM127, TMEM240,
TPM4, TRAF2, TRAF6, TRIR, TRIT1, TRNP1, TSC22D2, TVP23C, TWF1, UBE2O, UBE3D, UBE4B, UBIAD1, UCHL5, UGP2, UMPS, USP17L5, UTP6, VAC14, VPS26A, VPS39, WBP4, WDR48, WDR59, WDTC1,
WHAMM, XRCC1, YPEL1, YTHDF2, YWHAZ, ZACN, ZC3H11A, ZNF133, ZNF469, ZNF506, ZNF593
